Gene set: nausea and vomiting
Species: Homo sapiens
Database: Harmonizome dataset GWASdb SNP-Phenotype Associations
Link: http://jjwanglab.org/gwasdb/gwasdb2/gwasdb2/go_trait/HP:0002017
Set type: phenotype
Association: gene-phenotype associations by manual GWAS curation
Measurement: genetic association by data aggregation from genome-wide association and other genetic association studies

Genes (248):
HBB OR51F1 OR51B5 IL2RB ABO HIVEP1 DLC1 CRB1 OSTM1 PITPNC1 KRT1 NDP ARL15 RGS7 DENND1B ATP2B4 FRMPD4 BCAS1 CSMD3 LRP1B GUCY1A1 ARHGAP31 STAMBPL1 KCNB2 CSMD1
CSMD2 STARD13 ADGRD1 KIAA1217 SIRT4 SLC47A1 OCA2 NOS1 GALNTL6 ARG1 CCDC162P DBNL DLGAP1 DRAM1 PCDH15 BORCS7 EBF3 APOLD1 FGF10 PPAT GNPTAB OFCC1 SLC10A7 NHS GRIK1
SCUBE1 FA2H RPRD2 GALNT17 NPSR1 UNC5D TAF3 PTPRR EXT1 MYLK UBE2V1 ADAM28 NAV2 CDH13 SLC8A3 CILK1 GPR37 ANK2 ADGRF5 GSDMA PDGFD C8orf34 ZNF366 SDK1 GRM7
SLC9A1 HPSE COL25A1 ANKRD22 HK2 DPYSL2 NLRC5 MAP3K7CL RSPH14 OSBPL1A ERC2 PCSK2 ZNF473CR SEL1L3 AEBP1 LOC285423 TECRL GK BMP5 GPR88 PRDM14 SIGIRR SAMD9 VRK3 ADGRF1
UTP25 ANKS1B FBXO21 PTPRT KIRREL1 LOXHD1 STK31 ZC3HAV1 PRMT1 ZNF81 WWOX GUSBP11 ABCA1 SERGEF DMD SPINK8 RAPGEF1 WDR33 LSAMP NR3C2 PLA2G3 CDH23 SCTR SGCZ ASTN2
SORCS3 EPHA5 ARID1B CNTNAP4 PPM1H CRX KCNAB1 PRKCE ZNF468 GRID2 TTC7B WDR25 CPT1A PAAF1 CPM DNAH11 PVT1 SMC6 KCNIP4 NALF1 SLCO5A1 SEMA3A SCCPDH MATN2 GRM8
PREX1 NTN1 BMPR1A CPLX2 IL33 TRPS1 COL27A1 SAMD9L HEPHL1 TCF4 TSPAN18 UBE3C MIR99AHG PVALEF XYLT1 CEP57L1 AADAC PTGER3 RFX2 HHLA2 GRIA4 HIF3A ZNF395 ZNF844 SMOC1
PTPRD FER NKX2-6 PROX1-AS1 CCDC3 GET1 DLG2 MYOM2 AKAP6 NTM ZNF488 ADAMTS5 CHRM5 OR2L13 GLI2 PPP2R1B CNTNAP2 CHN2 COTL1 ATP9A POMGNT2 TLL1 KCTD16 KIF13B SUGCT
GNG4 EIF3K SPHKAP DOCK1 PMEPA1 C1orf159 BTBD9 CDK8 STAT5B LOC100287944 RIC8B GRXCR1 ZNF804A DDC NR1I2 OR51E2 MAST2 SLC24A3 DIS3L2 PLXNA4 MTHFD1L CNNM1 PRKN PLEKHA6 FAM53B
CIAPIN1 STON2 MAML2 MTMR10 MEIS1 HNMT POLR2C TSHZ2 STAC HNRNPUL1 OR13D1 CHST11 GABRG3 LRRTM4 LOC648987 ZNF329 RYR2 HIVEP3 OPCML LOC400927 LINC01587 DCLK1 DEPTOR
